# dense core granule cytoskeletal transport

Organism: Homo sapiens
Source: Gene Ontology annotations
Aspect: biological process
Evidence codes: IEA electronic annotation; IMP mutant phenotype; ISS sequence or structural similarity

The directed movement of dense core granules along cytoskeletal fibers, such as microtubules or actin filaments.

Genes annotated directly (4):
- KIF1A (kinesin family member 1A): involved in, ISS
- PPFIA2 (PPFI scaffold protein A2): involved in, IMP PMID:30021165
- TANC2 (tetratricopeptide repeat, ankyrin repeat and coiled-coil containing 2): involved in, ISS
- SYT4 (synaptotagmin 4): involved in, ISS; IEA

Further genes annotated to more specific terms (5):
- KIF1B (kinesin family member 1B)
- KIF1C (kinesin family member 1C)
- KIF5A (kinesin family member 5A)
- KIF5B (kinesin family member 5B)
- SYBU (syntabulin)

Identifier: GO:0099519
Synonyms: dense core vesicle cytoskeletal trafficking
Parent terms: is a vesicle cytoskeletal trafficking; is a dense core granule transport
Child terms with annotated genes: anterograde neuronal dense core vesicle transport (4); retrograde neuronal dense core vesicle transport (5)
